# endoribonuclease activity, producing 5'-phosphomonoesters (GO:0016891)

Organism: Caenorhabditis elegans
Source: WormEnrichr library GO Molecular Function 2018
Set type: genes annotated to a Gene Ontology molecular function

Genes (19):
rnh-1.3, K12D12.5, rnh-2, dcr-1, rde-1, coa-6, T09F3.5, csr-1, rnh-1.1, popl-4, popl-7, alg-2, crn-1, drsh-1, H35B03.2, popl-1, dbr-1, rnh-1.0, alg-1
